Organism: Bos taurus
Source: Gene Ontology annotations
Aspect: biological process
Evidence codes: IBA biological aspect of ancestor; IEA electronic annotation; ISS sequence or structural similarity

Genes annotated directly (6):
- ZNHIT1 (zinc finger HIT-type containing 1): involved in, ISS; IEA
- MED1 (mediator complex subunit 1): involved in, ISS; IEA
- PAXIP1 (PAX interacting protein 1): involved in, IBA
- MED18 (mediator complex subunit 18): involved in, IBA
- DHX36 (DEAH-box helicase 36): involved in, ISS; IEA
- MED16 (mediator complex subunit 16): involved in, IBA; IEA

Genes annotated directly: involved in, IEA (18):
GTF2A1 GTF2A2 HNF1A KAT8 MED12 MED17 MED24 MED4 PIAS1 SRF SUB1 TAF3 TAF4 TAF4B TAF5 TAF6 TAF7 TAF9

Further genes annotated to more specific terms (1):
- PSMC6 (proteasome 26S subunit, ATPase 6)

GO term: positive regulation of transcription initiation by RNA polymerase II
Any process that increases the rate, frequency or extent of a process involved in starting transcription from an RNA polymerase II promoter.
Identifier: GO:0060261
Synonyms: positive regulation of transcription initiation from RNA polymerase II promoter
Parent terms: is a positive regulation of transcription by RNA polymerase II; is a regulation of transcription initiation by RNA polymerase II; is a positive regulation of DNA-templated transcription initiation
Regulates: positively regulates transcription initiation at RNA polymerase II promoter
Child terms with annotated genes: positive regulation of RNA polymerase II transcription preinitiation complex assembly (1)
